Organism: Homo sapiens
Source: MSigDB 2026.2.Hs, GO biological process

Members (8):
- MSTN (myostatin)
- CHRND (cholinergic receptor nicotinic delta subunit)
- DLL1 (delta like canonical Notch ligand 1)
- IGF2 (insulin like growth factor 2)
- VPS54 (VPS54 subunit of GARP complex)
- CHRNA1 (cholinergic receptor nicotinic alpha 1 subunit)
- ACTN3 (actinin alpha 3)
- NACA (nascent polypeptide associated complex subunit alpha)

Set: GOBP_SKELETAL_MUSCLE_TISSUE_GROWTH
skeletal muscle tissue growth
Exact source: GO:0048630
